TG(20:0/20:3n6/18:2(9Z,12Z))
Homo sapiens, Harmonizome dataset HMDB Metabolites of Enzymes

Link: http://www.hmdb.ca/metabolites/HMDB45956
Set type: metabolite
Association: protein-metabolite associations by manual literature curation
Measurement: association by literature curation

Genes (34):
- APOA1 (apolipoprotein A1)
- APOA4 (apolipoprotein A4)
- APOA5 (apolipoprotein A5)
- APOB (apolipoprotein B)
- APOC3 (apolipoprotein C3)
- APOE (apolipoprotein E)
- CD36 (CD36 molecule (CD36 blood group))
- CEL (carboxyl ester lipase)
- CES1 (carboxylesterase 1)
- CETP (cholesteryl ester transfer protein)
- CPT1A (carnitine palmitoyltransferase 1A)
- CPT1B (carnitine palmitoyltransferase 1B)
- CPT2 (carnitine palmitoyltransferase 2)
- DGAT1 (diacylglycerol O-acyltransferase 1)
- DGAT2 (diacylglycerol O-acyltransferase 2)
- LIPA (lipase A, lysosomal acid type)
- LIPC (lipase C, hepatic type)
- LIPE (lipase E, hormone sensitive type)
- LIPF (lipase F, gastric type)
- LIPG (lipase G, endothelial type)
- LPL (lipoprotein lipase)
- MGLL (monoglyceride lipase)
- MOGAT1 (monoacylglycerol O-acyltransferase 1)
- MOGAT2 (monoacylglycerol O-acyltransferase 2)
- MOGAT3 (monoacylglycerol O-acyltransferase 3)
- MTTP (microsomal triglyceride transfer protein)
- P4HB (prolyl 4-hydroxylase subunit beta)
- PLB1 (phospholipase B1)
- PNLIP (pancreatic lipase)
- PNLIPRP1 (pancreatic lipase related protein 1)
- PNLIPRP2 (pancreatic lipase related protein 2 (gene/pseudogene))
- PNPLA3 (patatin like domain 3, 1-acylglycerol-3-phosphate O-acyltransferase)
- PNPLA4 (patatin like domain 4, phospholipase and triacylglycerol lipase)
- SLC27A1 (solute carrier family 27 member 1)
